# Timolol Action Pathway

Organism: Mus musculus
Source: PathWhiz, Enrichment Map gene sets
Note: members projected from human orthologs

Genes (40):
Prkar1a, Kcna5, Kcnj8, Kcnk1, Hcn4, Atp1a2, Ryr2, Kcnj11, Cacna1c, Adrb1, Kcnj5, Cacna1g, Prkaca, Kcnq1, Atp1b1, Abcc9, Cacna2d2, Snta1, Slc8a1, Abcc8, Kcnj4, Atp1a3, Cacnb1, Atp1b3, Cacna1h,
Tpm2, Atp1a1, Atp1b2, Dlg1, Scn5a, Kcnd3, Sntb2, Kcne1, Kcnj2, Chrm2, Kcnh2, Kcnj3, Kcne2, Atp2a2, Sntb1

Identifier: PW000636
